Organism: Homo sapiens
Source: Alliance of Genome Resources disease annotations
Evidence codes: IAGP association of genotype and phenotype

Associated genes (1):
- ATP8B1 (ATPase phospholipid transporting 8B1): implicated, IAGP

Disease: intrahepatic cholestasis of pregnancy 1
An intrahepatic cholestasis of pregnancy characterized by autosomal dominant inheritance that has material basis in mutation in the ATP8B1 gene on chromosome 18q21.
Identifier: DOID:0070228
Synonyms: ICP1; pregnancy related cholestasis 1
Parent terms: is a autosomal dominant disease; is a intrahepatic cholestasis of pregnancy
